Pathway: 2-Methyl-3-hydroxybutyryl-CoA Dehydrogenase Deficiency
Species: Mus musculus
Database: PathWhiz, Enrichment Map gene sets
Identifier: PW000061
Note: members projected from human orthologs

Genes (28):
Abat, Pccb, Bckdhb, Auh, Ivd, Acadsb, Dbt, Acads, Acadm, Hmgcl, Echs1, Dld, Bcat1, Acaa2, Mccc2, Hibch, Bckdha, Hmgcs2, Aldh2, Hibadh, Acat1, Oxct1, Pcca, Mccc1, Aldh6a1,
Acad8, Aox1, Hsd17b10
